Set: PMC9851512-pone.0280649.s001.xlsx-AT0h Vs TT0h TT UP-GeneSymbol
Species: Homo sapiens
Database: Enrichr library Rummagene signatures
Study: PMC9851512
Set type: gene sets mined from supplementary tables of open-access papers
Resource: https://rummagene.com/

Labelled up (867):
A2M AARS1 ABCA2 ABHD4 ABI3BP ABLIM3 ACAN ACSL3 ACTA1 ACTA2 ACTC1 ACTG2 ACTN2 ACTN3 ADAMTS1 ADAMTS12 ADAMTS15 ADAMTS7 ADAMTSL3 ADAMTSL4 ADCY6 ADCY7 ADD3 ADGRA2 ADGRD1
ADGRG1 ADGRG2 ADORA1 AEBP1 AFAP1 AGRN AIF1L AIG1 AJUBA AKAP12 AKAP6 AKNA AKR1C1 AKR1C2 AKR1C3 AKR1C4 ALDH1B1 ALDH1L2 ALDH3A1 ALPK3 ANAPC11 ANKRD1 ANLN ANXA11 ANXA3
AOX1 APLP2 APOC1 APOE APP AQP3 ARF5 ARHGAP11A ARHGAP21 ARHGAP4 ARHGEF10 ARHGEF17 ARHGEF2 ARHGEF25 ARL4D ARNT2 ARPP21 ARVCF ASAP3 ASB5 ASNS ASPM ASPN ATP1A2 ATP5MC2
B3GALNT1 BARX1 BCAM BDNF BGN BIN1 BIRC5 BMP1 BTBD2 BUB1B CACNA1C CACNA1S CALCOCO1 CALD1 CAP2 CAPN1 CARS1 CASP1 CASS4 CAV3 CAVIN1 CAVIN2 CAVIN4 CCDC3 CCDC80
CCN2 CCNA2 CCNB1 CCNB2 CCNI CD151 CD200 CD24 CD248 CDC20 CDH1 CDH11 CDH13 CDH15 CDH3 CDK1 CDKN2A CDKN2B CDKN2C CEBPD CELF2 CEMIP CENPF CERCAM CHAC1
CHD3 CHID1 CHPF CHRDL1 CHRDL2 CHRNA1 CHRNB1 CHRND CHRNG CHST15 CILP2 CIT CKAP2 CLDN5 CNN1 CNN2 CNN3 CNOT12 COBL COL11A1 COL12A1 COL14A1 COL15A1 COL16A1 COL17A1
COL18A1 COL1A1 COL1A2 COL3A1 COL4A1 COL4A2 COL5A1 COL5A2 COL8A2 COLEC12 COMP COPZ2 COXFA4L2 CPA4 CPE CPXM2 CPZ CRABP2 CREB3L1 CRIM1 CRIP2 CRISPLD2 CRTAP CRYAB CRYBG1
CSAD CSRP1 CSRP3 CTNNAL1 CTNNBIP1 CTNND1 CTSD CTSF CXXC5 CYB5R1 CYB5R3 CYP39A1 DAAM1 DAAM2 DAB2 DAG1 DAP DAPK1 DCLK1 DDOST DDR2 DEPDC1 DEPP1 DES DGKA
DHCR24 DHDDS DHRS3 DIAPH3 DLGAP5 DMBT1 DMPK DNAJB4 DNM1 DOK7 DPYSL2 DPYSL3 DSC2 DSG2 DSP DYSF ECRG4 ECT2 EEF1A1 EEF1A1P5 EEF1B2 EEF1G EEF2 EFEMP1 EFEMP2
EGLN3 EGR1 EIF2D EIF3E EIF4B EIF4EBP1 ELN EMILIN2 EMP1 EMP2 ENAH ENC1 ENO3 ENTPD4 EPB41L2 EPB41L4B EPDR1 EPHB3 EPRS1 EPS8 EPS8L2 ERBB2 ERFE ERI3 ESYT1
ESYT2 EVL EVPL EYA2 FABP3 FADS2 FAM178B FAM234A FANCI FBLIM1 FBLN1 FBLN5 FBLN7 FGFBP1 FGFR4 FGL2 FHL1 FIBIN FIBP FILIP1 FITM1 FKBP8 FKBP9 FLNA FLNB
FLOT2 FMOD FNBP1 FNDC1 FOXM1 FOXO1 FOXS1 FRAS1 FRMD4B FRY FSTL1 FUOM FXYD6 FXYD6P3 FYN FZD7 GADD45A GADD45G GALNT16 GALNT3 GANAB GAS6 GASK1B GJA1 GJB3
GLIPR2 GMPR GNAS GP1BB GPC4 GPER1 GPT2 GPX8 GREM1 GXYLT2 H2AZ1 H2AZ2 HAPLN3 HAX1 HEATR5A HERPUD1 HES6 HEYL HJURP HJV HMCN2 HMG20B HR HSPB1 HSPB3
HSPB6 HSPG2 HTRA1 HYI IARS1 ID4 IDH1 IDH2 IFFO1 IFITM10 IGF1 IGF2 IGF2BP2 IGF2R IGFBP2 IGFBP4 IGFBP5 IGFBP7 IGSF8 IL20RB IL34 INPPL1 IQGAP3 IRAG1 IRF6
IRX3 IRX5 ISLR ITGA11 ITGA6 ITGA7 ITGAV ITGB4 ITGB6 ITGBL1 ITIH5 ITM2C ITPK1 IVD JAG1 JAG2 JAM2 JDP2 JUND KCNB1 KCNE4 KCNQ4 KCTD15 KIF11 KIF18B
KIF1A KIF20A KIF20B KIF23 KIF2C KIF5B KLF2 KLHL2 KLHL40 KLHL41 KREMEN2 KRT13 KRT14 KRT15 KRT16 KRT4 KRT5 KRT6A KRT6B KRT6C KRT7 KRT8 KRT80 KRT81 L1CAM
LAMA2 LAMA3 LAMA4 LAMA5 LAMB2 LAMB3 LAMC2 LAPTM4A LASP1 LBH LCN2 LENG8 LFNG LGALS1 LGMN LGR5 LHFPL6 LHPP LHX8 LIMA1 LIMS2 LITAF LMO7 LMOD1 LMOD3
LRP3 LRP5 LRRC1 LRRC17 LRRN1 LSP1 LTBP3 LTBP4 LUM LURAP1L MAB21L2 MAF1 MAGED1 MAGED2 MAMDC2 MAN1A1 MAN1B1 MAN2B2 MAOA MAP4 MAPKAPK2 MARCKS MBOAT1 MCAM MCRIP1
MEGF6 MEGF8 MEST MFAP2 MFAP4 MFAP5 MFGE8 MGP MICAL1 MID1 MIDEAS MKI67 MKX MNDA MORC4 MRC2 MSMO1 MT-CO1 MT-CO3 MT-CYB MT-ND1 MT-ND2 MT-ND3 MT-ND4 MT-ND5
MT-ND6 MTCH1 MTHFD2 MTSS2 MXRA7 MXRA8 MYBL2 MYBPC3 MYBPH MYF5 MYH1 MYH10 MYH14 MYH2 MYH3 MYH8 MYH9 MYL1 MYL11 MYL4 MYL6 MYL6B MYL9 MYLK MYMK
MYO18B MYO1C MYO1D MYOD1 MYOG MYOM1 MYPN NANOS1 NARS1 NCAM1 NCAPD2 NCAPG NCAPG2 NCSTN NDNF NDST1 NEB NEO1 NES NET1 NEURL1B NEXN NFE2L1 NFIX NGFR
NHERF2 NID1 NID2 NOD1 NOTCH3 NPDC1 NPNT NPR3 NPY NR2F2 NRP2 NT5C2 NT5DC2 NTN4 NTRK2 NUAK1 NUCB1 NUCKS1 NUF2 NUPR1 NUSAP1 NXN NXPH3 NXPH4 OBSL1
OGN OGT OLFM2 OLFML2A OLFML2B P3H2 P3H3 PABPC1 PABPC3 PACSIN1 PADI2 PALM PALMD PAM PARVA PAWR PBXIP1 PCBP4 PCDH1 PCK2 PCSK5 PCSK6 PCSK9 PDCD4 PDE5A
PDGFB PDGFRB PDLIM2 PDLIM3 PDLIM5 PDZD4 PEBP1 PERP PFKL PGGHG PGM1 PHGDH PIGK PKDCC PKMYT1 PLA2G7 PLAC9 PLEKHA2 PLEKHG2 PLEKHG5 PLK1 PLK2 PLOD1 PLOD2 PLXNB1
PLXND1 PNPLA3 PODN PODNL1 POGLUT3 POSTN PPDPF PPFIA4 PPL PPP2R3B PRC1 PRDX2 PRDX6 PRELP PRICKLE1 PRKD1 PROS1 PRR11 PRSS12 PRSS35 PRUNE2 PSAT1 PSIP1 PSRC1 PTGDS
PTGFRN PTGIS PTK7 PTOV1 PTPN13 PTPRF PTPRS PVALB PXK PYCR1 PYHIN1 RAB15 RAB34 RABL6 RACK1 RAPSN RARG RASSF4 RBM24 RCAN1 RCN3 RDH5 RECK RHOJ RPL10A
RPL13 RPL13A RPL23 RPL27A RPL3 RPL31 RPL7 RPL7A RPL8 RPL9 RPLP0 RPLP0P6 RPLP1 RPLP2 RPS11 RPS12 RPS14 RPS2 RPS20 RPS23 RPS27A RPS29 RPS3 RPS4X RPS6KA2
RPSA RPSA2 RRBP1 RRM2 RSPO1 RTN2 RYR1 S100A14 S100A2 SCN5A SCRG1 SCX SDC2 SDC3 SDC4 SEL1L3 SELENBP1 SELENOM SELENOW SEMA3C SEMA3F SERINC2 SERPINA3 SERPINB5 SERPINF1
SERPINH1 SESN3 SFN SFRP2 SFRP4 SGCA SGSM2 SHD SHMT2 SHROOM3 SKP2 SLC16A2 SLC1A4 SLC1A5 SLC24A3 SLC25A1 SLC25A23 SLC2A1 SLC38A10 SLC38A4 SLC44A1 SLC44A2 SLC6A9 SLC7A7 SLC8A3
SLCO3A1 SLIT3 SMAD1 SMARCA1 SMARCD3 SMC4 SMO SMOC2 SMPX SMTN SMYD1 SNTA1 SOD3 SORBS2 SORBS3 SORCS2 SORT1 SPAG5 SPARC SPATS2L SPINT2 SPTAN1 SREBF2 SRGN SRPK3
SSH3 STAC3 STAT1 STC2 STMN1 STT3A SULF1 SULF2 SULT1A1 SULT1A2 SULT1A3 SULT1A4 SUN2 SVEP1 SYNC SYNE2 SYNPO SYNPO2 SYNPO2L SYTL2 TACC3 TACSTD2 TAGAP TAGLN TBC1D2B
TBCD TBX1 TBX18 TCEA1 TENM2 TFAP2A TGFA TGFB1I1 TGFB3 TGFBI THBS3 THBS4 THY1 TIMP1 TK1 TLE2 TMEM109 TMEM123 TMEM25 TMEM254 TMEM45A TMEM59 TMEM59L TMEM98 TMPO
TNC TNFRSF11B TNFRSF21 TNFSF18 TNNC1 TNNC2 TNNI1 TNNI2 TNNT1 TNNT2 TNS2 TNS4 TOP2A TP53 TP53I11 TP63 TPD52L1 TPM1 TPM2 TPT1 TPT1P8 TPX2 TRABD2B TRAM1 TREML2
TRIB3 TRIM29 TRIM55 TRIM72 TSC2 TSPAN11 TSPAN18 TSPAN2 TSPAN33 TTC3 TUBA1A TUBA4A TUFT1 TXLNB TXNIP TYMS UBA7 UGP2 UNC45B USP11 USP25 UTRN VASH1 VASH2 VCAM1
VCAN VCL VGLL3 VLDLR VSIR VWA1 VWA5A WARS1 WDR41 WFDC1 WFDC2 WLS XIRP1 YPEL3 ZNF106 ZNF395 ZNF423
